Organism: Mus musculus
Source: miEAA, miRPathDB GO Biological process mature

microRNAs (19):
- mmu-miR-1224-5p
- mmu-miR-1960
- mmu-miR-1968-5p
- mmu-miR-291a-5p
- mmu-miR-291b-5p
- mmu-miR-3058-5p
- mmu-miR-3074-1-3p
- mmu-miR-3077-3p
- mmu-miR-328-3p
- mmu-miR-331-3p
- mmu-miR-335-5p
- mmu-miR-3475-3p
- mmu-miR-378a-3p
- mmu-miR-409-3p
- mmu-miR-486a-5p
- mmu-miR-486b-5p
- mmu-miR-493-3p
- mmu-miR-5133
- mmu-miR-673-3p

microRNA set: positive regulation of leukocyte mediated cytotoxicity
